Drosophila nasuta F: curated Gene Ontology annotations
Source: UniProt-GOA
Evidence codes: ND no data

molecular_function (molecular function, GO:0003674)
- mt:ND4L (NADH-ubiquinone oxidoreductase chain 4L): enables, ND

biological_process (biological process, GO:0008150)
- mt:ND4L: involved in, ND

cellular_component (cellular component, GO:0005575)
- mt:ND4L: is active in, ND
